female pregnancy
Homo sapiens, miEAA, miRPathDB GO Biological process mature

microRNAs (34):
- hsa-miR-206
- hsa-miR-130a-3p
- hsa-miR-22-3p
- hsa-miR-181a-5p
- hsa-miR-9-5p
- hsa-miR-590-5p
- hsa-miR-96-5p
- hsa-miR-199b-5p
- hsa-miR-448
- hsa-miR-144-3p
- hsa-miR-152-3p
- hsa-miR-153-3p
- hsa-miR-199a-3p
- hsa-miR-199a-5p
- hsa-miR-221-3p
- hsa-miR-34a-5p
- hsa-miR-101-3p
- hsa-miR-196b-5p
- hsa-miR-452-5p
- hsa-miR-378a-3p
- hsa-miR-203a-5p
- hsa-miR-451a
- hsa-miR-29b-3p
- hsa-miR-204-5p
- hsa-miR-148a-3p
- hsa-miR-185-5p
- hsa-miR-223-3p
- hsa-miR-708-5p
- hsa-miR-126-3p
- hsa-miR-222-3p
- hsa-miR-125b-5p
- hsa-miR-892b
- hsa-miR-143-3p
- hsa-miR-205-5p
